# ISX (intestine specific homeobox)

Organism: Homo sapiens
Source: DoRothEA, low-confidence levels D and E
Confidence scale: A (highest, curated) to E (lowest, predicted from motifs or co-expression)

Confidence E, positive mode of regulation (801):
AADAC, ABCA7, ABCC11, ABCC12, ABCG8, ABTB3, ACSF3, ACSL1, ACTL9, ACTRT2, ADAM2, ADAM30, ADD1, ADGB, ADGRG7, ADH1B, ADH7, AFG2B, AFM, AGAP4, AGPAT4, AGR2, AGR3, AGXT2, AHSG,
AKAP9, AKT2, ALDH1A2, ALDH1B1, ALLC, ALPI, AMBRA1, AMY1B, ANAPC4, ANKLE2, ANKRD28, AOAH, AOC1, APBA2, APCS, APIP, APOA4, APOA5, APOC3, APOF, APOL6, APP, AQP8, AQP9, ARFGEF3,
ARHGAP18, ARHGAP24, ARHGEF18, ARID4B, ARL14, ARL16, ARL4A, ARMCX1, ARX, ASB8, ATOH1, ATP12A, ATP4B, ATP6V0A1, ATP6V0A4, ATP9B, AVP, AWAT2, B3GNT3, B3GNT6, B9D2, BANF2, BARHL1, BCAS3, BCAT1,
BEST2, BET1, BLOC1S5, BLTP1, BNIP5, BOD1L2, BPIFA1, BPIFA3, BPIFB2, BRINP2, BTNL3, BTNL8, C11orf58, C16orf78, C17orf78, C18orf32, C1orf122, C1orf210, C1orf216, C1QL1, C6orf62, C8A, C8B, CA1, CA14,
CA7, CABS1, CALCOCO1, CALM1, CALML3, CAPN13, CAPS2, CAPZA3, CASR, CATIP, CBLC, CBLIF, CBY2, CCDC185, CCDC187, CCER1, CCL24, CCT8, CD164L2, CD5L, CDH1, CDH17, CDHR1, CDK8, CDSN,
CDX1, CDX2, CEACAM5, CEACAM7, CELA3A, CELA3B, CEMIP2, CEMP1, CEP350, CEP76, CES3, CETN1, CFAP65, CFHR5, CHD1, CHIA, CHRD, CHRNB1, CIMIP4, CLASP1, CLCA1, CLDN2, CLDN3, CLDN8, CLEC2A,
CLK3, CLLU1, CLPS, CLPSL1, CLRN3, CLSTN3, CMA1, CNGA3, CNGB3, CNTNAP5, COL10A1, COL28A1, COL6A5, COLQ, COPA, COQ10B, CPEB4, CPN1, CPN2, CRCT1, CREB3L3, CREBRF, CRISP2, CRISP3, CRISPLD1,
CRNN, CRYL1, CSN1S1, CSN3, CSNK1G1, CST9L, CTSE, CYB5B, CYLC1, CYLC2, CYP11B2, CYP2B6, CYP2C18, CYP2C9, CYP3A43, CYP4F2, DAND5, DCAF11, DCP1A, DDC, DDI1, DEFA5, DEFA6, DEFB119, DEFB123,
DELE1, DEXI, DHRS7C, DHX35, DICER1, DIRAS3, DKK2, DMD, DMRTB1, DMRTC2, DNAH6, DNAJB8, DNTTIP2, DPP4, DPP6, DPP8, DSG1, DTD1, DTHD1, DUOXA2, EBP, EIF4G3, ELMO1, ELP1, EML6,
ENAM, EOMES, EPCAM, EPS8L3, ESRRB, ETFA, F9, FABP1, FABP2, FABP6, FAM174C, FAM186A, FAM25A, FAM3D, FAS, FAT4, FBN3, FBXL7, FBXO25, FCAMR, FDCSP, FETUB, FEZF2, FGA, FHOD3,
FMR1NB, FOXA2, FOXA3, FOXP2, FRMD4A, FRMPD3, FSCB, FSHB, FZD2, GAB1, GABRA4, GABRG1, GARIN3, GARIN5B, GARIN6, GAS7, GC, GCDH, GCG, GDI2, GH2, GIP, GJD4, GKN1, GKN2,
GNG13, GNG8, GNGT1, GOLGA6L2, GOLGA8O, GOLGA8R, GOLM1, GOLT1B, GP2, GPA33, GPBP1, GPR143, GPR15LG, GRAMD1C, GRAP2, GRK6, GSK3B, GSTA1, GSTA2, GSTA3, GSTK1, GTSF1L, GUCA2A, GUCA2B, GUF1,
H2AC8, H2BC5, H3C13, H3C8, HAND1, HAO1, HAO2, HCRT, HDGFL1, HDHD2, HEPACAM, HEPACAM2, HERC4, HFE, HGD, HIPK3, HIVEP3, HLA-DQA2, HMGA1, HMGB4, HMGCS2, HMGN1, HMMR, HMX3, HNF1B,
HNF4A, HNF4G, HOXB13, HOXC11, HOXD13, HOXD4, HS3ST6, HSD17B2, HSPA9, HSPBAP1, HTRA4, IFI6, IFNA16, IFT172, IGFL1, IL36A, ILDR1, ILF3, INHBA, INS, INSC, IQCF3, IRX2, IRX2-DT, ISCA1,
KATNAL2, KCNA1, KCNJ13, KDM4C, KIF2B, KIF5B, KIF6, KL, KLF14, KLK12, KLK3, KLK6, KRT20, KRT23, KRT25, KRT31, KRT32, KRT33A, KRT33B, KRT35, KRT38, KRT6C, KRT71, KRT74, KRT75,
KRT79, KRT80, KRT82, KRT83, KRT85, KRTAP1-1, KRTAP1-3, KRTAP1-5, KRTAP11-1, KRTAP3-1, KRTAP3-2, KRTAP3-3, KRTAP4-12, KRTAP4-6, KRTAP4-7, KRTAP4-8, KRTAP4-9, KRTAP8-1, KRTAP9-3, KRTAP9-4, L3MBTL4, LAPTM4A, LARP1, LCA5L, LCE1D,
LCE1E, LCE1F, LCE2A, LCE2C, LCE2D, LCE3D, LCE6A, LDAH, LGALS4, LHX3, LIMK2, LINC02914, LIPF, LMAN1L, LMBRD2, LMO2, LONRF1, LRCH4, LRRC19, LRRC2, LRRC23, LRRC26, LRRC31, LRRC4B, LTBP1,
LYPD4, LYPD8, MAGEB1, MAGEE1, MAGEF1, MALT1, MAP1S, MAP3K8, MAPK8, MARCKS, MBL2, MCM9, MDGA1, MED8, MEOX1, MEP1A, METTL17, MFAP3L, MGRN1, MIGA2, MISP, MLLT3, MLLT6, MOGAT2, MOGAT3,
MPPED2, MROH2A, MRPL51, MRRF, MS4A12, MS4A15, MS4A3, MS4A6E, MS4A8, MSH6, MSL1, MSMB, MT4, MUC12, MUC17, MUC7, MYBPC1, MYCBP2, MYH3, MYH9, MYOD1, MYOG, MYSM1, NAGPA, NANOGNB,
NAV1, NCAPD2, NCAPG2, NEU1, NFATC4, NFXL1, NHERF4, NKAIN4, NKAPD1, NKX2-2, NKX2-3, NMRK1, NPM2, NR0B2, NR1H4, NR1I2, NR5A1, NRG1, NRL, NTF4, NUCB2, NUDT7, NUTM1, NXPE1, NXPE4,
NXT2, OR10H3, OR10H4, OR13A1, OR13C3, OR13C4, OR2H1, OR2J2, OR2J3, OR2L2, OR2L3, OR2L5, OR2L8, OR52A5, OR52W1, OR9Q2, OSCP1, OTOP2, OTOP3, OTOR, OTOS, OVCH2, OVOL1, OVOL2, PADI3,
PANK1, PARP2, PCDH15, PDCL2, PDE4C, PDE4D, PDHA2, PDILT, PDZD2, PEPD, PFDN4, PGK2, PGLYRP2, PGLYRP3, PGLYRP4, PHGR1, PIAS4, PICALM, PIGR, PIK3C2A, PIK3C3, PIP5K1B, PIWIL2, PKLR, PLAA,
PLAAT3, PLCZ1, PLEKHG6, PNLIP, PNPO, PNRC1, POU3F4, PPP1R14D, PPP1R2C, PRAC1, PRAC2, PRDM10, PRG4, PRKG1, PRODH2, PRP4K, PRPF8, PRPS1L1, PRR15L, PRR30, PRR9, PRSS1, PRSS2, PRSS3, PSMB1,
PSME3, PSORS1C2, PTH, PTH2, PTPN13, PYY, RAB3GAP1, RAET1L, RANBP9, RBBP8NL, RECQL, REG1A, REG1B, REG3A, REG3G, REG4, RERG, REX1BD, RFTN1, RICTOR, RIMS1, RMDN2, RNF133, RNF150, RNF223,
RPL10L, RPS27A, RPS6KB1, RPTN, RSAD2, RTBDN, RYR1, SAA2-SAA4, SACK1E, SAMHD1, SCIMP, SCN4B, SCN8A, SEC14L1, SEC31A, SELENOO, SEMG1, SEMG2, SERPINA11, SERPINA4, SERPINA6, SERPINA7, SERPINB11, SERPINB12, SERPINB3,
SERPINB4, SERPINI2, SERTM2, SGMS2, SHCBP1, SI, SLC10A2, SLC13A2, SLC17A1, SLC17A2, SLC17A4, SLC17A6, SLC18A1, SLC22A6, SLC24A5, SLC25A19, SLC26A3, SLC2A2, SLC30A10, SLC35D1, SLC35F4, SLC38A1, SLC44A4, SLC5A12, SLC6A19,
SLC7A7, SLC7A8, SLCO1B1, SLFN12L, SLN, SMCP, SMIM24, SMR3B, SMTNL2, SND1, SOSTDC1, SOX3, SPACA1, SPACA4, SPACA7, SPATA16, SPATA19, SPATA3, SPATA31D1, SPHK1, SPINK4, SPMIP9, SPPL2C, SPRR1A, SPRR2B,
SPRR2D, SPRR2F, SPRR4, SPTLC2, SPZ1, SRI, SSX3, SSX4B, STAMBP, STAT1, STAT2, STATH, STIL, STIM2, STK35, STON2, STS, SUCLG2, SYCN, SYNE1, SYT14, SZT2, TAL1, TBATA, TBC1D10A,
TBC1D20, TBC1D21, TBC1D4, TCP1, TECTA, TESK2, TEX44, TEX55, TFF1, TFF2, TGM3, TLE3, TLR4, TLX1, TM4SF20, TM4SF5, TMC5, TMCO5A, TMEM132D, TMEM161A, TMEM256, TMEM270, TMEM69, TMEM91, TMIGD1,
TMPRSS11A, TMPRSS11B, TMPRSS11E, TMPRSS11F, TMPRSS15, TMPRSS2, TNFRSF13B, TNFRSF17, TNNC1, TNP1, TNRC6C, TOX2, TP53BP1, TPD52, TPD52L3, TRAF3IP2, TRDMT1, TRIM15, TRIM31, TSGA13, TSPAN8, TTC3, TUBA3C, TUBGCP4, UBQLN3,
UBR3, UGT1A7, UGT2A3, UGT2B10, UGT2B15, UGT2B17, UGT2B7, UGT3A1, UGT3A2, UHMK1, UMOD, UNC93A, UNCX, UPF1, USH1G, USP1, USP9Y, UTY, VCX3A, VCX3B, VGLL4, VIL1, VMA22, VPS13A, VPS39,
VPS54, VPS8, VTI1A, VWA3A, VWC2, WDR25, WDR35, XDH, YIF1B, YWHAQ, ZG16, ZIC3, ZIC5, ZMYND11, ZNF280D, ZNF337, ZNF382, ZNF493, ZNF517, ZNF556, ZNF644, ZNF655, ZNF713, ZNF718, ZNRF4,
ZPBP2
